Organism: Homo sapiens
Source: TransmiR v3, literature

Activated microRNAs (14):
- hsa-mir-130a: SACC-83;SACC-LM, ChIP, Luciferase reporter assay; PMID 30206227
- hsa-mir-141: PMID 24067373
- hsa-mir-143: PMID 25616133
- hsa-mir-145: OE33;FLO-1, RNA pull-down; PMID 34586738
- hsa-mir-155: feedback loop; Hep-2, Luciferase reporter assay; PMID 21296997, 26985867, 29517281
- hsa-mir-15a: feedback loop; PMID 18818396
- hsa-mir-200a: feedback loop; PMID 24067373
- hsa-mir-200b: feedback loop; PMID 24067373
- hsa-mir-200c: feedback loop; PMID 24067373
- hsa-mir-363: peripheral blood mononuclear cells, ChIP, Luciferase reporter assay; PMID 31025251
- hsa-mir-429: feedback loop; PMID 24067373
- hsa-mir-4741: TPC-1, ChIP; PMID 38497387
- hsa-mir-486: PMID 25857263
- hsa-mir-520h: HO8910;Hey, ChIP, Luciferase reporter assay; A-498, ChIP, Luciferase reporter assay; PMID 30158641, 31352641

Repressed microRNAs (4):
- hsa-mir-1258: SCC-15;SCC-9, ChIP, Luciferase reporter assay; PMID 30734471
- hsa-mir-601: U2OS;143b, ChIP, Luciferase reporter assay; PMID 35461324
- hsa-mir-1252: Panc-1;BxPC-3, ChIP, Luciferase reporter assay; PMID 34314382
- hsa-mir-148a: PMID 21455217

Transcription factor: MYB (MYB proto-oncogene, transcription factor)
